MST kinase family (MST)
Homo sapiens, HGNC gene groups

The mammalian MST kinase family, which is related to the Hippo kinase in Drosophila melanogaster, includes five related proteins: STK4 (MST1), STK3 (MST2), STK24 (MST3), STK26 (MST4), and STK25 (also called YSK1 or SOK1). MST kinases are key signaling molecules that influence cell proliferation, organ size, cell migration, and cell polarity. References: PMID:26370497, PMID:17127342.

Identifier: HGNC group 3772
Parent terms: subgroup of Germinal centre like kinase family
Child terms with annotated genes: STK3/STK4 kinase family (2); STK24/STK25/ST26 kinase family (3)

STK3/STK4 kinase family (2):
STK3 STK4

STK24/STK25/ST26 kinase family (3):
STK26, STK25, STK24
